GOBP_REGULATION_OF_BLOOD_VOLUME_BY_RENIN_ANGIOTENSIN
Homo sapiens, MSigDB 2026.2.Hs, GO biological process

regulation of blood volume by renin-angiotensin

Exact source: GO:0002016

Members (6):
- ACE2 (angiotensin converting enzyme 2)
- CYBA (cytochrome b-245 alpha chain)
- AGTR1 (angiotensin II receptor type 1)
- TACR1 (tachykinin receptor 1)
- AGT (angiotensinogen)
- ACE (angiotensin I converting enzyme)
